Organism: Homo sapiens
Source: Harmonizome
Gene-disease associations curated from genetic association studies

TGFB1, TNF (autoimmune-associated congenital heart block.; disease cluster belonging to disease group immune (Genetic Association Database))
HLA-A, HLA-B, HLA-DRB1 (rheumatoid spondylitis; spondylarthritis; spondylitis, ankylosing; disease cluster belonging to disease group immune (Genetic Association Database))
COL1A1, TGFB1, TNF (uterine cervical incompetence)
MGMT (protein loss; disease cluster belonging to disease group cancer (Genetic Association Database))
IL1A, IL1B (myocardial infarction; periodontitis; disease cluster belonging to disease group cardiovascular (Genetic Association Database))
NCOA3, PGR (obesity, localized; disease cluster belonging to disease group metabolic (Genetic Association Database))
HFE (alpha 1-antitrypsin deficiency; fibrosis; iron overload; disease cluster belonging to disease group unknown (Genetic Association Database))
APOE (coronary heart disease and plasma lipid levels.; disease cluster belonging to disease group cardiovascular (Genetic Association Database))
TNFRSF11B (diarrhea; escherichia coli infections; inflammation; disease cluster belonging to disease group infection (Genetic Association Database))
GAS6 (stroke, atherothrombotic; disease cluster belonging to disease group cardiovascular (Genetic Association Database))
COL6A1 (ullrich congenital muscular dystrophy; OMIM mapping confirmed by DO. [SN]. (Human Disease Ontology, DOID_0050558))
F2, F5 (hellp syndrome; thrombophilia; disease cluster belonging to disease group unknown (Genetic Association Database))
BDNF (bdnf serum concentrations; disease cluster belonging to disease group unknown (Genetic Association Database))
SCN5A (cardiac conduction disturbances and degenerative changes; disease cluster belonging to disease group cardiovascular (Genetic Association Database))
SERPINA1 (alpha 1-antitrypsin deficiency; lung diseases, obstructive; disease cluster belonging to disease group hematological (Genetic Association Database))
CCK (schizophrenia; panic disorder; disease cluster belonging to disease group psych (Genetic Association Database))
MTHFR (diabetes mellitus type ii; diabetes mellitus, type 2; diabetic angiopathies; intermittent claudication; disease cluster belonging to disease group metabolic (Genetic Association Database))
CALCRL, MMP9 (glaucoma, angle-closure)
PDE4B (atrial function, left; The hemodynamic and electrophysiological action of the LEFT ATRIUM. (Experimental Factor Ontology, EFO_0004294))
MYH7, TNNT2 (cardiomyopathy, hypertrophic; death, sudden, cardiac; disease cluster belonging to disease group cardiovascular (Genetic Association Database))
PTPN1 (insulin; body fat; metabolic syndrome; disease cluster belonging to disease group metabolic (Genetic Association Database))
NQO1 (adenocarcinoma of the upper gastrointestinal tract.; disease cluster belonging to disease group cancer (Genetic Association Database))
CETP (coronary disease; coronary heart disease; inflammation; myocardial infarction; recurrence; disease cluster belonging to disease group cardiovascular (Genetic Association Database))
RETN (type ii diabetes and hypertension; disease cluster belonging to disease group cardiovascular (Genetic Association Database))
NT5C (pyrimidine 5' nucleotidase-i deficiency; disease cluster belonging to disease group other (Genetic Association Database))
APOB (biliary calculi; gallstones; stomach neoplasms; disease cluster belonging to disease group cancer (Genetic Association Database))
DPP4 (cardiovascular diseases; metabolic syndrome x; obesity, morbid; disease cluster belonging to disease group cardiovascular (Genetic Association Database))
CFH (haemolytic-uraemic syndrome; hemolytic-uremic syndrome; recurrence; disease cluster belonging to disease group unknown (Genetic Association Database))
CYP2C19 (leukemia; multiple myeloma; myelodysplastic syndromes; preleukemia; disease cluster belonging to disease group cancer (Genetic Association Database))
BCL10 (blast crisis of chronic myeloid leukaemia; disease cluster belonging to disease group cancer (Genetic Association Database))

Collection: GAD Gene-Disease Associations
